Organism: Homo sapiens
Source: Enrichr library Virus-Host PPI P-HIPSTer 2020
Set type: human proteins that interact, or are predicted to interact, with a virus or viral protein
Resource: http://phipster.org/

Genes (9):
APP, BAG3, EP300, GRB2, MDM2, SRC, STAT3, UBC, UBD

Set: Modoc virus matrix protein
